Set: HP_SUBCORTICAL_CEREBRAL_ATROPHY
Species: Homo sapiens
Database: MSigDB 2026.2.Hs, Human Phenotype Ontology
Description: Subcortical cerebral atrophy. Atrophy of the cerebral subcortical white and gray matter, termed subcortical atrophy, reflects loss of nerve cells in the basal ganglia or fibers in the deep white matter. [https://orcid.org/0000-0002-0736-9199, PMID:20813998]
Exact source: HP:0012157

Members (19):
ACTB ACTG1 ALG3 COG7 DNM1L EHMT1 FGFR1 GCDH HNF1B KRAS LHX1 MAN2B1 MBTPS2 MYO5A POGZ RAB32 SEL1L SHPK TCTN3
